Disease: Charcot-Marie-Tooth disease
Species: Xenopus laevis
Database: Alliance of Genome Resources disease annotations
Description: A neuromuscular disease that is characterized by a slowly progressive degeneration of the muscles of the foot, lower leg, hand and forearm.
Identifier: DOID:10595
Synonyms: Charcot Marie disease; Charcot Marie Tooth hereditary neuropathy; Charcot Marie Tooth muscular atrophy; Charcot Marie Tooth syndrome; CMT - Charcot-Marie-Tooth disease; hereditary areflexic dystasia
Parent terms: is a motor peripheral neuropathy; is a neuromuscular disease
Child terms with annotated genes: Charcot-Marie-Tooth disease type 1 (11); Charcot-Marie-Tooth disease type 2 (50); Charcot-Marie-Tooth disease type 3 (7); Charcot-Marie-Tooth disease type 4 (19); Charcot-Marie-Tooth disease type X (6); Charcot-Marie-Tooth disease intermediate type (21); Charcot-Marie-Tooth disease type 6 (6); congenital vertical talus (2)
Evidence codes: IEA electronic annotation

Associated genes (22):
- cadm3.L (cell adhesion molecule 3 L homeolog): implicated via orthology, IEA based on CADM3 (Hsa)
- cadm3.S (cell adhesion molecule 3 S homeolog): implicated via orthology, IEA based on CADM3 (Hsa)
- fbln5.L (fibulin 5 L homeolog): implicated via orthology, IEA based on FBLN5 (Hsa)
- fbln5.S (fibulin 5 S homeolog): implicated via orthology, IEA based on FBLN5 (Hsa)
- gars1.L (glycyl-tRNA synthetase 1 L homeolog): implicated via orthology, IEA based on GARS1 (Hsa)
- gars1.S (glycyl-tRNA synthetase 1 S homeolog): implicated via orthology, IEA based on GARS1 (Hsa)
- jag1.L (jagged 1 L homeolog): implicated via orthology, IEA based on JAG1 (Hsa)
- jag1.S (jagged 1 S homeolog): implicated via orthology, IEA based on JAG1 (Hsa)
- mfn2.L (mitofusin 2 L homeolog): implicated via orthology, IEA based on MFN2 (Hsa)
- mfn2.S (mitofusin 2 S homeolog): implicated via orthology, IEA based on MFN2 (Hsa)
- mpz.L (myelin protein zero L homeolog): implicated via orthology, IEA based on MPZ (Hsa)
- mpz.S (myelin protein zero S homeolog): implicated via orthology, IEA based on MPZ (Hsa)
- nefl.L (neurofilament light chain L homeolog): implicated via orthology, IEA based on NEFL (Hsa)
- nefl.S (neurofilament light chain S homeolog): implicated via orthology, IEA based on NEFL (Hsa)
- pmp22.L (peripheral myelin protein 22 L homeolog): implicated via orthology, IEA based on PMP22 (Hsa)
- pmp22.S (peripheral myelin protein 22 S homeolog): implicated via orthology, IEA based on PMP22 (Hsa)
- polr3b.S (polymerase (RNA) III (DNA directed) polypeptide B S homeolog): implicated via orthology, IEA based on POLR3B (Hsa)
- slc12a6.S (solute carrier family 12 member 6 S homeolog): implicated via orthology, IEA based on SLC12A6 (Hsa)
- tnfrsf11b.L (tumor necrosis factor receptor superfamily member 11b L homeolog): marker via orthology, IEA based on TNFRSF11B (Hsa)
- tnfrsf11b.S (tumor necrosis factor receptor superfamily member 11b S homeolog): marker via orthology, IEA based on TNFRSF11B (Hsa)
- yars1.L (tyrosyl-tRNA synthetase 1 L homeolog): implicated via orthology, IEA based on YARS1 (Hsa)
- yars1.S (tyrosyl-tRNA synthetase 1 S homeolog): implicated via orthology, IEA based on YARS1 (Hsa)

Further genes annotated to more specific terms (90):
- lmna.S (lamin A/C S homeolog)
- spg11.L (SPG11, spatacsin vesicle trafficking associated L homeolog)
- rab7a.S (RAB7A, member RAS oncogene family S homeolog)
- litaf.S (lipopolysaccharide-induced TNF factor S homeolog)
- morc2.L (MORC family CW-type zinc finger 2 L homeolog)
- gbf1.S (golgi brefeldin A resistant guanine nucleotide exchange factor 1 S homeolog)
- plekhg5.S (pleckstrin homology and RhoGEF domain containing G5 S homeolog)
- egr2.L (early growth response 2 L homeolog)
- arhgap19.S (Rho GTPase activating protein 19 S homeolog)
- prx.L (periaxin L homeolog)
- pdk3.S (pyruvate dehydrogenase kinase 3 S homeolog)
- sh3tc2.L (SH3 domain and tetratricopeptide repeats 2 L homeolog)
- ighmbp2.L (immunoglobulin mu DNA binding protein 2 L homeolog)
- fgd4.S (FYVE, RhoGEF and PH domain containing 4 S homeolog)
- kif1b.L (kinesin family member 1B L homeolog)
- inf2.S (inverted formin, FH2 and WH2 domain containing S homeolog)
- litaf.L (lipopolysaccharide-induced TNF factor L homeolog)
- hk1.L (hexokinase 1 L homeolog)
- rab7a.L (RAB7A, member RAS oncogene family L homeolog)
- pdxk.L (pyridoxal kinase L homeolog)
- hspb1.L (heat shock protein family B (small) member 1 L homeolog)
- jph1.S (junctophilin 1 S homeolog)
- hspb1.S (heat shock protein family B (small) member 1 S homeolog)
- vcp.S (valosin containing protein S homeolog)
- inf2.L (inverted formin, FH2 and WH2 domain containing L homeolog)
- cox6a1.L (cytochrome c oxidase subunit 6A1 L homeolog)
- hspb8.L (heat shock protein family B (small) member 8 L homeolog)
- trpv4.L (transient receptor potential cation channel, subfamily V, member 4 L homeolog)
- surf1.L (SURF1, cytochrome c oxidase assembly factor L homeolog)
- dars2.L (aspartyl-tRNA synthetase 2, mitochondrial L homeolog)
- prps1.L (phosphoribosyl pyrophosphate synthetase 1 L homeolog)
- slc25a46.S (solute carrier family 25 member 46 S homeolog)
- hoxd10.L (homeobox D10 L homeolog)
- trpv4.S (transient receptor potential cation channel, subfamily V, member 4 S homeolog)
- gnb4.L (guanine nucleotide binding protein (G protein), beta polypeptide 4 L homeolog)
- plekhg5.L (pleckstrin homology and RhoGEF domain containing G5 L homeolog)
- pdk3.L (pyruvate dehydrogenase kinase 3 L homeolog)
- aifm1.L (apoptosis inducing factor, mitochondria associated 1 L homeolog)
- jph1.L (junctophilin 1 L homeolog)
- insc.L (INSC, spindle orientation adaptor protein L homeolog)
- hoxd10.S (homeobox D10 S homeolog)
- dhtkd1.L (dehydrogenase E1 and transketolase domain containing 1 L homeolog)
- ndrg1.S (N-myc downstream regulated 1 S homeolog)
- dnm2.L (dynamin 2 L homeolog)
- nefh.S (neurofilament heavy chain S homeolog)
- morc2.S (MORC family CW-type zinc finger 2 S homeolog)
- dnm2.S (dynamin 2 S homeolog)
- slc25a46.L (solute carrier family 25 member 46 L homeolog)
- gjb1.L (gap junction protein beta 1 L homeolog)
- sbf1.L (SET binding factor 1 L homeolog)
- kars1.L (lysyl-tRNA synthetase 1 L homeolog)
- vcp.L (valosin containing protein L homeolog)
- mtmr2.S (myotubularin related protein 2 S homeolog)
- prx.S (periaxin S homeolog)
- sbf2.S (SET binding factor 2 S homeolog)
- arhgap19.L (Rho GTPase activating protein 19 L homeolog)
- pmp2.L (peripheral myelin protein 2 L homeolog)
- fgd4.L (FYVE, RhoGEF and PH domain containing 4 L homeolog)
- aars1.L (alanyl-tRNA synthetase 1 L homeolog)
- gnb4.S (guanine nucleotide binding protein (G protein), beta polypeptide 4 S homeolog)
- lrsam1.S (leucine rich repeat and sterile alpha motif containing 1 S homeolog)
- ndrg1.L (N-myc downstream regulated 1 L homeolog)
- pmp2.S (peripheral myelin protein 2 S homeolog)
- gbf1.L (golgi brefeldin A resistant guanine nucleotide exchange factor 1 L homeolog)
- atp1a1.L (ATPase Na+/K+ transporting subunit alpha 1 L homeolog)
- gdap1.L (ganglioside induced differentiation associated protein 1 L homeolog)
- kars1.S (lysyl-tRNA synthetase 1 S homeolog)
- sbf2.L (SET binding factor 2 L homeolog)
- nefh.L (neurofilament heavy chain L homeolog)
- trim2.S (tripartite motif containing 2 S homeolog)
- naglu.L (N-acetylglucosaminidase, alpha L homeolog)
- bag3.L (BAG cochaperone 3 L homeolog)
- bag3.S (BAG cochaperone 3 S homeolog)
- trim2.L (tripartite motif containing 2 L homeolog)
- lmna.L (lamin A/C L homeolog)
- sbf1.S (SET binding factor 1 S homeolog)
- fig4.L (FIG4 phosphoinositide 5-phosphatase L homeolog)
- gjb1p.S
- cox18.L (cytochrome c oxidase assembly factor COX18r L homeolog)
- mars1.S (methionyl-tRNA synthetase 1 S homeolog)
- hk1.S (hexokinase 1 S homeolog)
- pnkp.S (polynucleotide kinase 3'-phosphatase S homeolog)
- kif1b.S (kinesin family member 1B S homeolog)
- mtmr2.L (myotubularin related protein 2 L homeolog)
- mars1.L (methionyl-tRNA synthetase 1 L homeolog)
- atp1a1.S (ATPase Na+/K+ transporting subunit alpha 1 S homeolog)
- pdxk.S (pyridoxal kinase S homeolog)
- hspb8.S (heat shock protein family B (small) member 8 S homeolog)
- lrsam1.L (leucine rich repeat and sterile alpha motif containing 1 L homeolog)
- cox6a1.S (cytochrome c oxidase subunit 6A1 S homeolog)
